Ventricular hypertrophy_Myocardial tissue_GSE4678
Homo sapiens, Harmonizome dataset GEO Signatures of Differentially Expressed Genes for Diseases

Study: GSE4678
Link: http://www.ncbi.nlm.nih.gov/geo/query/acc.cgi?acc=GSE4678
Set type: disease perturbation
Association: gene-disease associations by differential expression of gene following disease perturbation
Measurement: gene expression by microarray

Increased expression (300):
HADH, WDR6, CBX3, INTS7, IMMT, TRAF3, GMPR2, OLFM1, TUBA1B, CREBZF, DNMT1, MTMR9, PANX1, CTR9, POLDIP3, MXD4, ZFP91, TXNRD1, DUSP3, MMP23B, TGFB3, PELP1, MGP, CHFR, INTS3,
ARMCX2, SNX1, PTGER4, SENP3, SETD3, REXO4, RMI1, NMT1, LRRK1, ETF1, STXBP1, CLCN7, SOX9, HS3ST1, CRAMP1, EP400, DNMT3B, ARID5A, CXCR6, UBE4B, TBX18, FBXW2, SETD7, PPP4R1, SEC22B,
PTPN14, PIGK, DHX38, GPX3, EPHB4, CGNL1, ORMDL2, TRIB3, FBXO36, WNT3, MYOM1, CAMKK2, PI16, SESN3, SEPSECS, NIP7, VPS41, HIP1, PMP22, EIF4B, FADS1, EDN3, TBC1D13, TRIM26, SHE,
DUSP16, G6PD, FEM1B, SLTM, UBE2I, CPT1A, EEF1A1, ADORA1, PPIA, ORC6, RGS19, SKI, GPSM3, MCM3AP, DVL1, CRYZL1, SCD, ENDOD1, UBN1, PLXDC2, FSTL3, CCDC136, PHOX2A, MFSD1, TP53INP2,
CHRNB1, EGFL8, FUCA1, TSPAN14, UBE3C, CTNND1, AXL, ZC3H10, RING1, RAI14, RAD51AP1, MLST8, POC5, RAMP3, ASXL1, RGL1, UBR4, ARHGEF10, RPL10, STK10, MEPCE, GNG11, SNAI1, PAQR4, PEAR1,
ACP1, BET1L, HNRNPUL2, HSD17B12, ELOVL1, IDI1, NUBP1, CLK2, NUMB, ANXA7, SRPX2, YLPM1, ZNF346, CLDN9, RASGRP4, SART3, INTS6, NPR3, RABEP1, PARN, USP39, HEXIM1, SRSF6, FAM89A, PYCARD,
ARFGAP3, TARS1, USP19, ZCCHC8, CRTAP, BCAN, TMEM183A, TCEAL9, MRGPRF, DAO, PLP2, COG1, ACTG1, RAB3GAP2, GTF2E2, GLB1, GLTP, CDK8, SORL1, ACSL5, IGFBP5, PPP1R18, AAGAB, GPATCH4, OXSR1,
UBE2L6, GHR, CTDP1, SERGEF, CTSZ, PUM3, PARP2, ABI1, PLA2G1B, CGREF1, NIBAN2, STK32C, ZBTB22, ASNS, ZNF790, ROBO1, PRAF2, STAMBPL1, HS2ST1, SULF2, PINX1, SCUBE2, VKORC1, TRIL, GIMAP1,
NAPG, FRZB, SVBP, EIF5B, APCDD1, S100A13, RC3H2, CLTC, TULP4, CASP4, INTS6L, PCDHB7, LAMP1, FAP, POLR3A, MELK, ERF, AP1S2, PBX2, ARHGAP18, NAALAD2, ELP2, HGSNAT, PTN, S100A4,
ENSA, RCAN3, CRLF1, ITPR1, MLLT11, FAM149B1, RHOU, RBM28, CORO1C, SMARCD2, PIGS, SNTG2, MCM2, TMEM158, RPF2, DLG5, AP1G2, NARS1, RPL4, LMNA, TRIM27, MPG, COL14A1, FCGBP, STK38,
INTS8, RARS1, TRIP12, RAD54L2, RLIM, CACNB1, LRRFIP1, CHGA, UCP2, EGFR, SHKBP1, TNFSF11, GAS6, CCNL2, PPP1R2, IMPDH2, POLE4, RNF19A, RUNX3, ABHD4, TTC13, SFI1, HOXC9, PUS7, PROCR,
CBFB, TMEM45A, FADD, ST6GALNAC2, GBA1, CEBPA, ARL6IP4, ZNF18, TMEM68, PEA15, RPL13A, RCN1, COL11A2, BID, PLA2G4A, RAB34, MYBPC3, PACS2, PLK2, NSG1, TNIP1, PLAGL2, ASTN2, ARHGEF40, CNP

Decreased expression (300):
SLAIN2, CDV3, LUM, CLIP1, CALU, SYNJ2, SLC60A1, DENND5A, MOBP, ATP5PF, NDUFB9, CEACAM1, ATP5PD, SPATA19, RAB40B, RNF114, MRPL15, CASQ1, HK1, PYY, MYH7, DDX19A, SCAMP1, LDAH, OSBPL6,
SRRM4, RIMS2, BPIFB1, TNFRSF19, SMAD3, MMP2, CRADD, NDRG4, MRPL1, DNAJA3, MTHFD1, EN1, NPPA, RTBDN, CHMP4C, ATPAF2, LPCAT3, IL15RA, SEMA4A, HEATR5B, ASB12, GCA, SAAL1, SCAF11, RERG,
STAU2, MSL3, ASB8, CA10, TNFAIP3, PNPT1, MYL3, GRTP1, TMEM129, RREB1, GLYCTK, PPA2, HLTF, IMPA2, WBP4, ZNF189, CSF3R, MRPL42, PITHD1, UQCRQ, HDAC9, SERPINA5, PKD2L2, BRCC3, GPD1,
DMAC2L, BPHL, GZMH, MED26, CD48, COL1A2, XRCC2, APEX2, THNSL1, YTHDF1, CLEC4A, FARS2, LTA, SPRYD4, LSM14A, PHF2, WNT8A, KRTCAP3, GFRA3, CTNNAL1, SIX4, CATSPER2, CTC1, TTC19, ANGPT1,
SCRT1, MDP1, COX7A1, MTCH2, FJX1, NSG2, CPA1, SLMAP, NDUFV2, ZNF143, TPSG1, ALOXE3, PABIR1, PGCKA1, TLX2, SQOR, UBE2K, UTF1, CCR4, PPP1R1A, RBKS, PDSS1, NUP98, CRHR1, AK4,
RPP40, MIF4GD, HMX3, PHAF1, MSN, CLTRN, GRPEL2, C5AR1, BROX, SOX5, MTOR, NEUROG1, KLK3, ACADM, VDAC2, AGBL3, MTA3, ATP2A2, PSMF1, MARVELD2, EIF3L, CACNA1S, CNOT4, MRPS2, ACADL,
WDR33, SLC10A6, DDX51, NTRK2, SCN4A, CES4A, PRSS2, FABP1, DNAJC19, NUP37, CLDN1, GCNT2, FGD4, SLC33A2, HDAC1, SYT5, GRAMD2B, SMG8, ALAS2, C1GALT1, SMU1, LPAR3, ZNF565, IL5, ERC1,
DUT, COX16, RMC1, CCDC117, GPRIN1, KLHL27, CKAP5, DNAJC7, TFPI, DEPDC1, ABHD3, AFMID, VAV1, PDCL3, NEDD4L, MTBP, PPP6C, NDUFB6, SDCCAG8, SLC25A35, SPIN4, SLC25A29, KLF12, MAB21L1, FOXL1,
GFOD2, CIMAP1A, EXTL2, BMP6, GLIS1, TMEM135, ACOX1, SETDB1, CNGB3, DRD4, CDK7, FHL2, SCFD1, MRPL3, WNT6, LSM1, BHLHA15, ACO2, ACSBG1, CACNA1C, PTBP2, PLAGL1, CACNB4, KICS2, CRYBG1,
SLC7A2, SUV39H2, FBXO3, QTRT2, SSX2IP, HTR1B, ABHD10, LY6G6C, FTCD, DNAJB7, CASP6, MMAB, GC, NDUFB11, HEY2, CATSPER1, AFP, UPK3B, FUNDC1, TFAP2D, FAM114A2, CD36, VDAC1, ZNF22, TIPRL,
TRAF4, CREB1, PRR15, LRPPRC, PRKX, COG6, FSCN3, LOC728392, SEMA5A, MTO1, ERP44, UQCRFS1, TIMM10, GREM1, RHOV, PEX5, OMP, TOR1AIP1, SLC25A13, FGF16, COX7A2, PRPS2, SHC3, ATP6V1E2, SLC13A1,
MED14, KANSL1, TMOD2, SLC31A1, SOD2, ATP6V1B2, PIWIL1, NGFR, MRPL35, GDPD1, SPAG1, PPT1, CISH, CUX2, ECHDC1, PHKG1, GK2, STOM, DMKN, COQ9, NR0B2, P2RY4, MAP2K5, HOXA7, LIPT1
